Organism: Dictyostelium discoideum
Source: Gene Ontology annotations
Aspect: molecular function
Evidence codes: IBA biological aspect of ancestor; IDA direct assay; IEA electronic annotation; IMP mutant phenotype

Genes annotated directly (1):
- plc (phosphoinositide-specific phospholipase C): enables, IDA PMID:1315514; IMP PMID:1326523; IMP PMID:8156999; IDA PMID:8280097; 3 more

GO term: phosphatidylinositol-4,5-bisphosphate phospholipase C activity
Catalysis of the reaction: a 1,2-diacyl-sn-glycero-3-phospho-(1D-myo-inositol-4,5-bisphosphate) + H2O = 1D-myo-inositol 1,4,5-trisphosphate + a 1,2-diacyl-sn-glycerol + H+.
Identifier: GO:0004435
Synonyms: 1-phosphatidylinositol-4,5-bisphosphate phosphodiesterase activity; phosphatidylinositol-4,5-bisphosphate phospholipase C-type activity
Parent terms: is a C-type glycerophospholipase activity
